microRNA set: regulation of necroptotic process (GO:0060544)
Species: Mus musculus
Database: miEAA, GO Annotations indirect mature

microRNAs (41):
mmu-miR-10a-5p, mmu-miR-10b-5p, mmu-miR-1192, mmu-miR-1195, mmu-miR-1199-5p, mmu-miR-124-3p, mmu-miR-129-5p, mmu-miR-134-5p, mmu-miR-136-5p, mmu-miR-155-5p, mmu-miR-17-5p, mmu-miR-1895, mmu-miR-203-3p, mmu-miR-24-3p, mmu-miR-290a-5p, mmu-miR-292a-5p, mmu-miR-298-5p, mmu-miR-3075-5p, mmu-miR-3079-5p, mmu-miR-3082-5p, mmu-miR-3089-5p, mmu-miR-3097-3p, mmu-miR-3106-5p, mmu-miR-339-5p, mmu-miR-3473d,
mmu-miR-362-5p, mmu-miR-384-3p, mmu-miR-466h-3p, mmu-miR-495-3p, mmu-miR-509-5p, mmu-miR-5135, mmu-miR-539-5p, mmu-miR-544-5p, mmu-miR-546, mmu-miR-665-3p, mmu-miR-674-5p, mmu-miR-706, mmu-miR-709, mmu-miR-717, mmu-miR-758-3p, mmu-miR-876-5p
